Organism: Homo sapiens
Source: Enrichr library DisGeNET
Set type: genes associated with a disease
Resource: https://www.disgenet.org

Genes (13):
CSF2 DNAAF3 DNAH5 DNAI1 F2 F5 LAMC2 PC PCBD1 PRH1 PRH2 PROC SLC25A10

Gene set: Purpura Fulminans
